Organism: Homo sapiens
Source: CellMarker 2.0
Tissue: Undefined
Condition: Basal cell carcinoma

Marker genes (1):
- FLT3 (fms related receptor tyrosine kinase 3): experiment (PMID 31359002, 33868792)

Cell type: Dendritic cell, Undefined, Basal cell carcinoma
Cell Ontology: CL:0000451
Papers: Clonal replacement of tumor-specific T cells following PD-1 blockade. Nature medicine 2019 (PMID 31359002) | Investigating Mechanisms of Response or Resistance to Immune Checkpoint Inhibitors by Analyzing Cell-Cell Communications in Tumors Before and After Programmed Cell Death-1 (PD-1) Targeted Therapy: An Integrative Analysis Using Single-cell RNA and Bulk-RNA Sequencing Data. Oncoimmunology 2021 (PMID 33868792)
